FOXL2 (forkhead box L2)
Homo sapiens, ChEA3 tissue library, osteoblast

Content: genes co-expressed with the factor in samples of this tissue

Co-expressed genes (299):
FOXL2NB, CPXM2, SCN1B, ID3, CTD-2545G14.7, FYB1, SHC3, HNRNPA1P69, AC018738.2, FAM86GP, LPAR4, PCDH8, TBX3, OLFM4, TBX5, LYPD3, GLRXP3, SNX19P2, WNT2, EHD3, TERT, PSG9, TBX4, FOXF1, F10,
MEIS1, CAMK2N1, ATP5F1EP2, PSG10P, SALL1, RPL3P2, CHRM2, FOXF2, NDN, EIF4BP2, TCIM, CDC42EP4, RP11-461G12.2, HOXD12, ISL1, STK24P1, RPL32P34, CTD-2410N18.5, CBX8, RP11-169K16.8, RPS15P5, COL7A1, RSPO4, GOT2P3, MGAT1,
ZNF703, SOCS1, TRHDE, RP11-1035H13.3, RP11-78F17.3, CNN2P1, CDC20P1, GRK5, ECE1, IRX1, RPL39P5, AR, ATP6V0CP3, TWIST2, TMEM132A, IDH2, MELTF, DMRT2, SSTR1, SERPINH1P1, HPSE2, ZC3H4, RP11-134F2.7, ACKR4, CAMK1G,
RP3-509I19.1, PSG11, EEF1A1P36, TRIP6, GATA2, RP11-46D6.4, PGM5P4, RP11-831H9.11, CTA-351J1.1, TPRA1, RPSAP63, SNRPEP2, ZNF536, S1PR3, SFRP1, IL17RA, EEF1A1P4, SIRPAP1, PHF5AP1, RP11-805F19.4, HLA-H, MAGEC2, CPSF1, ZC3H3, SIM1,
RP11-54F2.1, TMX2-CTNND1, HSP90AA6P, GPR150, RP11-815N9.2, ADCY3, CLIC6, CFAP126, ALDH1A1, PSG7, OAF, LGALS9, MAB21L1, KCNJ8, PRKG2, AC002310.13, SAFB, WFS1, EEF1A1P1, RP11-114M1.3, XXBAC-BPG246D15.9, LINC02572, DNAJA1P2, RP11-174O3.1, PSG4,
POR, FAM86KP, SOD3, EEF1A1P10, MRPS36P1, IL15RA, TBX2, HOXC13, GRIN2D, BATF2, MASP1, RBMS1P1, RAB3D, ANKRD19P, IRAK3, ISL2, PDZK1IP1, TMED10P2, CNNM1, MSMP, IL4I1, CH17-385C13.2, AC069368.3, HOXD13, CSDC2,
RTL10, ZC3H7B, FBLN2, PRR5, ZNF710, SUCLA2P1, CSF3, TMOD1, PGAP4, IRX2-DT, CSNK1E, RP11-170M17.2, ACVRL1, RP11-60C6.5, SYPL2, EPHB6, FAM167A, RPL3P3, UNC93B2, PLEKHA6, C22orf15, REPIN1, ZNF519P3, CH17-478G19.2, TECPR2,
RIPOR3, DUSP7, RP11-107F6.4, TMEM121, TNIP2, AL021546.6, TFAP2A, CTBP1, HCFC1, ZDHHC23, CYP19A1, DKK1, RPL36A-HNRNPH2, PSG6, PRLR, MTCO1P2, PHACTR1, RP1-4G17.5, PPP1R26, TRPV4, DAB1, ANO4, RP4-612B15.2, C1QTNF1, EIF2S2P4,
AC114755.3, TUSC1, OTULINL, RPSAP53, SNCAIP, IFITM9P, AKR1B1P7, PSG8, SERINC2, RP11-553P9.1, SLC39A8, PRICKLE3, GRAMD1A, LLFOS-48D6.2, BRINP2, LRP1B, ADH1B, RP13-88F20.1, HNRNPA1P32, SHROOM3, EEF1A1P30, GJD3, OSR2, AC023908.1, PGAM2,
SDCBP2, DUX4L50, SLC22A4, RP11-79P5.10, TBKBP1, MBL3P, ATXN7L2, TNFSF13B, GRTP1, GYG1P3, CLU, TWIST1, RAD51L3-RFFL, RP11-745O10.4, C3, CRABP1, RP3-391O22.3, UNC93B6, CYP7B1, HDAC5, HNRNPA1P38, IRF2BPL, PEDS1-UBE2V1, EGLN2, FAM167B,
GLUD2, CIDEB, PRR12, TAPBP, RP11-64K7.1, RP11-564A8.4, RCC1L, HSPB3, REXO1, OXT, VAT1L, ADAM33, EBF4, KRT38, LMTK3, BHLHE22, CD1D, GPRC5B, MT1X, C1QTNF4, PGM5, SOD2, GLDN, RP11-887P2.3, RASL12,
MYD88, ECEL1P2, TOR4A, FBXL12, EEF1A1P14, TLNRD1, SLC39A1, RPL26P3, EXOSC3P1, OR1A2, COL16A1, APCDD1, ZFPM1, RASL11A, CCDC71L, RCC2P5, KCNS2, NACA3P, TPT1P9, RP11-983G14.3, RP11-158N24.1, ALDH3B1, SAA2-SAA4, MAML3
